Organism: Homo sapiens
Source: Alliance of Genome Resources disease annotations
Evidence codes: IAGP association of genotype and phenotype; IDA direct assay; IEP expression pattern

Associated genes (8):
- FAS (Fas cell surface death receptor): marker, IEP PMID:11185989
- FASLG (Fas ligand): marker, IEP PMID:11185989
- FOXP3 (forkhead box P3): marker, IEP PMID:23628056
- GSTM1 (glutathione S-transferase mu 1): implicated, IAGP PMID:22537952
- GSTT1 (glutathione S-transferase theta 1): implicated, IAGP PMID:22537952
- HLA-DRB1 (major histocompatibility complex, class II, DR beta 1): implicated, IAGP PMID:21482926
- IL27 (interleukin 27): marker, IEP PMID:33571934
- SOD2 (superoxide dismutase 2): implicated, IDA PMID:7964476

Disease: infectious mononucleosis
A viral infectious disease that results in inflammation, located in pharynx, has material basis in Human herpesvirus 4 (Lymphocryptovirus humangamma4) and has symptom fever, has symptom fatigue, has symptom lymphadenopathy, and has symptom splenomegaly.
Identifier: DOID:8568
Synonyms: Filatov's disease; gammaherpesviral mononucleosis; Glandular Fever; monocytic angina; mononucleosis; Pfeiffer's disease
Parent terms: is a lymphoproliferative syndrome; is a Epstein-Barr virus infectious disease; is a leukocyte disease
